Disease: Treacher Collins syndrome 2
Species: Xenopus laevis
Database: Alliance of Genome Resources disease annotations
Description: A Treacher Collins syndrome that has material basis in heterozygous mutation in the POLR1D gene on chromosome 13q12.
Identifier: DOID:0080790
Synonyms: POLR1D-RELATED CONDITION; TCS2
Parent terms: is a autosomal recessive disease; is a Treacher Collins syndrome
Evidence codes: IEA electronic annotation

Associated genes (1):
- polr1d.2.L (RNA polymerase I and III subunit D, gene 2 L homeolog): implicated via orthology, IEA based on POLR1D (Hsa)
